Organism: Homo sapiens
Source: ChEA3 tissue library, upper GI
Content: genes co-expressed with the factor in samples of this tissue

Co-expressed genes (300):
SORBS1 FKBP5 NIBAN1 PRUNE2 CSRP1 PPP1R12B LTBP1 FLNA TLN1 AHNAK ATL2 LPP PALLD HIPK3 SYNPO2 SVIL LAMB2 LAMC1 ESYT2 MBNL1 TNS1 VPS13D ASB5 DOCK11 TACC1
SFRP5 MAOA TMTC1 C7 PGM5 CNN1 CSDE1 PYGB CLIC4 SLC38A1 ANTXR2 PKD1 TMEM252 RASSF3 AC013264.1 SORT1 SLMAP ATP2B4 HSPB8 PPP1CB SETD7 INMT-MINDY4 PLIN4 UBR4 PCDHGA4
HUWE1 HSPG2 ARRDC4 ATL3 MYOC FLNC RP11-958N24.1 DAAM2 ACTN1 JPH2 ITGA7 ITGA1 SH3D19 STON1 KLF9 MYH11 FBXO32 EHBP1L1 MACF1 NRP2 EVC COL12A1 AOC3 ABCC1 CACNA1H
KIF1C GSN LRP1 AMOTL1 ZNF106 HMCN1 TAGLN MYZAP ARHGEF17 TGFBR2 CHRDL1 PTPN11 EPHA7 KCNMA1 IL6ST PCDHGC4 FYCO1 AC130360.8 CLIP4 CNTNAP3P2 TPM2 CCDC69 CBX7 ATP8A2P2 GPX3
CAVIN1 AC013461.1 MYO1C TMPPE SAMHD1 PTGS1 USP9X SLC7A5P2 EOGT VCL RAB11FIP1P1 NACC2 SYDE2 ZBTB16 TIMP3 HLF GLUL GPR150 NT5DC3 MYLK CTD-2010I16.1 PRELP LNPEP SMTN NTN1
IRAG1 SCML2P2 AHNAK2 WNK1 RPL31P20 ITGA5 FAT1 DYNC1H1 SOD3 ADARB1 RP11-358D17.1 IP6K3 MAMDC2 MED13L NCKAP1 CPXM2 IGLV5-52 SPTAN1 MAP4 ITGAV AQP7P4 RP11-578F21.10 RANBP2 CORO1C SORBS2
RC3H2 SPEG LCN6 RP11-47G11.2 WNT6 PI4KA ZBTB47 EIF4G2 PANX1 COBLL1 ITPR1 CRIM1 SPOCK1 ARHGEF11 ADCY5 CTB-133G6.1 LONRF1 ZHX3 SMYD1 H4C2 DDX11L1 ARFGEF2 ASB2 PTPRS SKI
CTD-2540L5.9 RP4-614C10.1 KLHL21 C3 TCAF1P1 PIP5K1C QRFP RP11-258C19.4 ACTL10 RP11-41L14.1 JCAD MFN2 TRIP12 RNF169 SPTBN1 AFF4 IL5 LRIG1 DUSP3 SRF TRIO CNOT1 ARHGEF12 RP11-504G3.4 MSRB3
DMD HTT CDC42BPB AQP1 COL4A6 H2AC21 STK40 KITLG SNRPGP18 RP11-835E18.4 AK3P5 CRYZP1 HERC1 RP11-114M1.3 AC004945.1 MTRNR2L10 DST TACR2 PLXNB1 ANO6 GXYLT1P3 EEF2 TMEM129 LOC440461 RP11-462H3.2
RPL7L1P9 KPNA4 RP11-287D1.3 HECTD1 AOX1 CAB39 PPP1R12C NOTCH2 DSTN RGPD8 NCS1 ASH1L ANKRD27 COL4A2 SACS FGL2 CASQ2 TMEM47 GPD1L FBXW5 PSKH1 RP11-545A16.3 TNXB INPP5A AP2B1
UTY PACSIN2 USP9Y DLST TMEM245 NFE2L1 MTATP6P19 TP53TG5 RP5-916O11.3 RP11-266L9.6 PARVA BCL6 MAP7D1 GBP2 SUMO2P8 PLN COL8A2 VWA8 EHD2 NKD1 GCOM1 IQGAP1 ARHGAP10 SENP3 KLHL38
FBXO30 TENT5B RP11-46A10.6 TXNIP ATP5MF-PTCD1 NPC1 RP11-445J14.1 DDX3X ATP1A2 RNF213 AMOTL2 PER1 SUN2 GCN1 KANK2 USP34 IPO7 NUDT4B NUDT4P2 MICAL2 HERC2 ELK4 RP11-974F13.5 RP1-182O16.2 FKBP8

Transcription factor: TEAD1 (TEA domain transcription factor 1)
